prostate cancer
Xenopus laevis, Alliance of Genome Resources disease annotations

A male reproductive organ cancer that is located in the prostate.

Identifier: DOID:10283
Synonyms: cancer of prostate; cancer of the prostate; malignant tumor of prostate; malignant tumor of the prostate; prostate cancers; prostatic cancer
Parent terms: is a male reproductive organ cancer; is a Prostatic Neoplasms
Child terms with annotated genes: prostate carcinoma (161)
Evidence codes: IEA electronic annotation

Associated genes (394):
- acp3.L (acid phosphatase 3 L homeolog): marker via orthology, IEA based on ACP3 (Hsa) | implicated via orthology, IEA based on ACP3 (Hsa)
- acsl3.L: marker via orthology, IEA based on ACSL3 (Hsa) | implicated via orthology, IEA based on ACSL3 (Hsa)
- acsl3.S: implicated via orthology, IEA based on ACSL3 (Hsa) | marker via orthology, IEA based on ACSL3 (Hsa)
- adsl.L: marker via orthology, IEA based on ADSL (Hsa)
- adsl.S: marker via orthology, IEA based on ADSL (Hsa)
- agap2.L: implicated via orthology, IEA based on AGAP2 (Hsa)
- agap2.S: implicated via orthology, IEA based on AGAP2 (Hsa)
- akr1c3.L: marker via orthology, IEA based on AKR1C3 (Hsa)
- akt1.L (AKT serine/threonine kinase 1 L homeolog): implicated via orthology, IEA based on AKT1 (Hsa)
- akt1.S: implicated via orthology, IEA based on AKT1 (Hsa)
- akt2.L: implicated via orthology, IEA based on AKT2 (Hsa)
- akt2.S: implicated via orthology, IEA based on AKT2 (Hsa)
- amd1.L: marker via orthology, IEA based on AMD1 (Hsa)
- amd1.S (adenosylmethionine decarboxylase 1 S homeolog): marker via orthology, IEA based on AMD1 (Hsa)
- anxa7.L: marker via orthology, IEA based on ANXA7 (Hsa)
- anxa7.S: marker via orthology, IEA based on ANXA7 (Hsa)
- apc.L: implicated via orthology, IEA based on APC (Hsa)
- apc.S: implicated via orthology, IEA based on APC (Hsa)
- ar.L: implicated via orthology, IEA based on AR (Hsa)
- atf3.L (activating transcription factor 3 L homeolog): marker via orthology, IEA based on ATF3 (Hsa)
- atf3.S: marker via orthology, IEA based on ATF3 (Hsa)
- bag1.L: implicated via orthology, IEA based on BAG1 (Hsa)
- bax.L: marker via orthology, IEA based on BAX (Hsa)
- bax.S: marker via orthology, IEA based on BAX (Hsa)
- bcl2.L: marker via orthology, IEA based on BCL2 (Hsa) | implicated via orthology, IEA based on BCL2 (Hsa)
- bcl2.S: marker via orthology, IEA based on BCL2 (Hsa) | implicated via orthology, IEA based on BCL2 (Hsa)
- bglap.S (bone gamma-carboxyglutamate protein S homeolog): implicated via orthology, IEA based on BGLAP (Hsa)
- birc5.L (baculoviral IAP repeat containing 5 L homeolog): implicated via orthology, IEA based on BIRC5 (Hsa) | marker via orthology, IEA based on BIRC5 (Hsa)
- birc5.S: implicated via orthology, IEA based on BIRC5 (Hsa) | marker via orthology, IEA based on BIRC5 (Hsa)
- birc5l.L: implicated via orthology, IEA based on BIRC5 (Hsa) | marker via orthology, IEA based on BIRC5 (Hsa)
- birc5l.S: marker via orthology, IEA based on BIRC5 (Hsa) | implicated via orthology, IEA based on BIRC5 (Hsa)
- bmp2.L: implicated via orthology, IEA based on BMP2 (Hsa) | marker via orthology, IEA based on BMP2 (Hsa)
- bmp2.S: implicated via orthology, IEA based on BMP2 (Hsa) | marker via orthology, IEA based on BMP2 (Hsa)
- bmp6.L: marker via orthology, IEA based on BMP6 (Hsa)
- bmp6.S: marker via orthology, IEA based on BMP6 (Hsa)
- bmp7.2.L: implicated via orthology, IEA based on BMP7 (Hsa) | marker via orthology, IEA based on BMP7 (Hsa)
- bmp7.2.S: marker via orthology, IEA based on BMP7 (Hsa) | implicated via orthology, IEA based on BMP7 (Hsa)
- bmp7.L: implicated via orthology, IEA based on BMP7 (Hsa) | marker via orthology, IEA based on BMP7 (Hsa)
- bmp7.S: implicated via orthology, IEA based on BMP7 (Hsa) | marker via orthology, IEA based on BMP7 (Hsa)
- brca1.L: implicated via orthology, IEA based on BRCA1 (Hsa)
- brca2.L: implicated via orthology, IEA based on BRCA2 (Hsa)
- cadm1.L: implicated via orthology, IEA based on CADM1 (Hsa)
- cadm1.S: implicated via orthology, IEA based on CADM1 (Hsa)
- casp1.L: marker via orthology, IEA based on CASP1 (Hsa)
- casp1.S: marker via orthology, IEA based on CASP1 (Hsa)
- casp3.2.L: marker via orthology, IEA based on CASP3 (Hsa)
- casp3.2.S: marker via orthology, IEA based on CASP3 (Hsa)
- casp3.L (caspase 3, gene 1 L homeolog): marker via orthology, IEA based on CASP3 (Hsa)
- cav1.L: implicated via orthology, IEA based on CAV1 (Hsa)
- cav1.S: implicated via orthology, IEA based on CAV1 (Hsa)
- cbx1.L: marker via orthology, IEA based on CBX1 (Hsa)
- cbx1.S: marker via orthology, IEA based on CBX1 (Hsa)
- cbx3.L: marker via orthology, IEA based on CBX3 (Hsa)
- cbx3.S: marker via orthology, IEA based on CBX3 (Hsa)
- cbx5.L (chromobox 5 L homeolog): marker via orthology, IEA based on CBX5 (Hsa)
- cbx5.S: marker via orthology, IEA based on CBX5 (Hsa)
- ccna1.L: implicated via orthology, IEA based on CCNA1 (Hsa)
- ccna1.S: implicated via orthology, IEA based on CCNA1 (Hsa)
- ccnb1.2.L: implicated via orthology, IEA based on CCNB1 (Hsa)
- ccnb1.2.S: implicated via orthology, IEA based on CCNB1 (Hsa)
- ccnb1.L: implicated via orthology, IEA based on CCNB1 (Hsa)
- ccnb1.S (cyclin B1 S homeolog): implicated via orthology, IEA based on CCNB1 (Hsa)
- ccnd2.L: implicated via orthology, IEA based on CCND2 (Hsa)
- ccnd2.S: implicated via orthology, IEA based on CCND2 (Hsa)
- cd44.L: implicated via orthology, IEA based on CD44 (Hsa)
- cd44.S: implicated via orthology, IEA based on CD44 (Hsa)
- cd82.L: marker via orthology, IEA based on CD82 (Hsa)
- cd82.S: marker via orthology, IEA based on CD82 (Hsa)
- cdc25a.L: implicated via orthology, IEA based on CDC25A (Hsa)
- cdc25a.S: implicated via orthology, IEA based on CDC25A (Hsa)
- cdc25b.L (cell division cycle 25B L homeolog): marker via orthology, IEA based on CDC25B (Hsa)
- cdc25b.S: marker via orthology, IEA based on CDC25B (Hsa)
- cdc25c.L: implicated via orthology, IEA based on CDC25C (Hsa)
- cdc25c.S: implicated via orthology, IEA based on CDC25C (Hsa)
- cdh1.L: marker via orthology, IEA based on CDH1 (Hsa) | implicated via orthology, IEA based on CDH1 (Hsa)
- cdh1.S: marker via orthology, IEA based on CDH1 (Hsa) | implicated via orthology, IEA based on CDH1 (Hsa)
- cdh13.L: implicated via orthology, IEA based on CDH13 (Hsa)
- cdh13.S: implicated via orthology, IEA based on CDH13 (Hsa)
- cdk13.L: marker via orthology, IEA based on CDK13 (Hsa)
- cdk2.L: implicated via orthology, IEA based on CDK2 (Hsa)
- cdk2.S: implicated via orthology, IEA based on CDK2 (Hsa)
- cdk4.S (cyclin-dependent kinase 4 S homeolog): implicated via orthology, IEA based on CDK4 (Hsa)
- cdkn1a.L: marker via orthology, IEA based on CDKN1A (Hsa)
- cdkn1a.S: marker via orthology, IEA based on CDKN1A (Hsa)
- cdkn2b.L: marker via orthology, IEA based on CDKN2B (Hsa)
- cdkn2b.S (cyclin-dependent kinase inhibitor 2B S homeolog): marker via orthology, IEA based on CDKN2B (Hsa)
- chaf1b.L: marker via orthology, IEA based on CHAF1B (Hsa)
- chd1.L: implicated via orthology, IEA based on CHD1 (Hsa)
- chd1.S: implicated via orthology, IEA based on CHD1 (Hsa)
- chek2.L: implicated via orthology, IEA based on CHEK2 (Hsa)
- chga.L: implicated via orthology, IEA based on CHGA (Hsa)
- chga.S: implicated via orthology, IEA based on CHGA (Hsa)
- chuk.S: implicated via orthology, IEA based on CHUK (Hsa)
- comt.2.S: implicated via orthology, IEA based on COMT (Hsa)
- comt.L: implicated via orthology, IEA based on COMT (Hsa)
- comt.S: implicated via orthology, IEA based on COMT (Hsa)
- ctnna1.L: marker via orthology, IEA based on CTNNA1 (Hsa)
- ctnna1.S: marker via orthology, IEA based on CTNNA1 (Hsa)
- ctnnb1.L: marker via orthology, IEA based on CTNNB1 (Hsa)
- ctnnb1.S: marker via orthology, IEA based on CTNNB1 (Hsa)
- cxcl12.L: marker via orthology, IEA based on CXCL12 (Hsa)
- cxcl12.S: marker via orthology, IEA based on CXCL12 (Hsa)
- cxcr4.L: implicated via orthology, IEA based on CXCR4 (Hsa)
- cxcr4.S: implicated via orthology, IEA based on CXCR4 (Hsa)
- cyp17a1.L: implicated via orthology, IEA based on CYP17A1 (Hsa)
- cyp1a1.L: implicated via orthology, IEA based on CYP1A1 (Hsa)
- cyp1a1.S: implicated via orthology, IEA based on CYP1A1 (Hsa)
- cyp3a4.2.L: implicated via orthology, IEA based on CYP3A4 (Hsa)
- cyp3a4.L: implicated via orthology, IEA based on CYP3A4 (Hsa)
- dab2ip.L: implicated via orthology, IEA based on DAB2IP (Hsa)
- dab2ip.S: implicated via orthology, IEA based on DAB2IP (Hsa)
- daxx.L: marker via orthology, IEA based on DAXX (Hsa)
- dnmt1.L: marker via orthology, IEA based on DNMT1 (Hsa)
- dnmt1.S: marker via orthology, IEA based on DNMT1 (Hsa)
- dusp1.L: marker via orthology, IEA based on DUSP1 (Hsa)
- dusp1.S: marker via orthology, IEA based on DUSP1 (Hsa)
- e2f3.L: marker via orthology, IEA based on E2F3 (Hsa)
- e2f3.S: marker via orthology, IEA based on E2F3 (Hsa)
- e2f5.L: marker via orthology, IEA based on E2F5 (Hsa)
- e2f5.S: marker via orthology, IEA based on E2F5 (Hsa)
- eaf2.L (ELL associated factor 2 L homeolog): marker via orthology, IEA based on EAF2 (Hsa)
- eaf2.S: marker via orthology, IEA based on EAF2 (Hsa)
- eef2.2.S: marker via orthology, IEA based on EEF2 (Hsa)
- eef2.L: marker via orthology, IEA based on EEF2 (Hsa)
- eef2.S: marker via orthology, IEA based on EEF2 (Hsa)
- egfr.L: implicated via orthology, IEA based on EGFR (Hsa)
- egfr.S: implicated via orthology, IEA based on EGFR (Hsa)
- ehbp1.L: implicated via orthology, IEA based on EHBP1 (Hsa)
- ehbp1.S (EH domain binding protein 1 S homeolog): implicated via orthology, IEA based on EHBP1 (Hsa)
- eif3h.L (eukaryotic translation initiation factor 3 subunit H L homeolog): implicated via orthology, IEA based on EIF3H (Hsa) | marker via orthology, IEA based on EIF3H (Hsa)
- eif3h.S: marker via orthology, IEA based on EIF3H (Hsa) | implicated via orthology, IEA based on EIF3H (Hsa)
- elac2.L (elaC ribonuclease Z 2 L homeolog): implicated via orthology, IEA based on ELAC2 (Hsa)
- elac2.S: implicated via orthology, IEA based on ELAC2 (Hsa)
- eng.L: marker via orthology, IEA based on ENG (Hsa)
- eng.S: marker via orthology, IEA based on ENG (Hsa)
- ep300.L: marker via orthology, IEA based on EP300 (Hsa)
- ep300.S: marker via orthology, IEA based on EP300 (Hsa)
- ephb1.L: implicated via orthology, IEA based on EPHB1 (Hsa)
- ephb1.S: implicated via orthology, IEA based on EPHB1 (Hsa)
- erbb2.L: implicated via orthology, IEA based on ERBB2 (Hsa)
- erbb2.S: implicated via orthology, IEA based on ERBB2 (Hsa)
- erbb3.L: marker via orthology, IEA based on ERBB3 (Hsa)
- erbb3.S: marker via orthology, IEA based on ERBB3 (Hsa)
- erbb4.L: marker via orthology, IEA based on ERBB4 (Hsa)
- erbb4.S: marker via orthology, IEA based on ERBB4 (Hsa)
- ercc2.L: implicated via orthology, IEA based on ERCC2 (Hsa)
- erg.L: implicated via orthology, IEA based on ERG (Hsa)
- erg.S: implicated via orthology, IEA based on ERG (Hsa)
- esr1.L: implicated via orthology, IEA based on ESR1 (Hsa) | marker via orthology, IEA based on ESR1 (Hsa)
- esr1.S (estrogen receptor 1 S homeolog): implicated via orthology, IEA based on ESR1 (Hsa) | marker via orthology, IEA based on ESR1 (Hsa)
- esr2.L: implicated via orthology, IEA based on ESR2 (Hsa)
- ezh2.L: marker via orthology, IEA based on EZH2 (Hsa)
- ezh2.S: marker via orthology, IEA based on EZH2 (Hsa)
- fas.S (Fas cell surface death receptor S homeolog): implicated via orthology, IEA based on FAS (Hsa) | marker via orthology, IEA based on FAS (Hsa)
- fgd1.L: marker via orthology, IEA based on FGD1 (Hsa)
- fgd1.S: marker via orthology, IEA based on FGD1 (Hsa)
- fgf7.L: marker via orthology, IEA based on FGF7 (Hsa)
- fgf7.S: marker via orthology, IEA based on FGF7 (Hsa)
- fgfr1.L: marker via orthology, IEA based on FGFR1 (Hsa)
- fgfr1.S: marker via orthology, IEA based on FGFR1 (Hsa)
- fgfr2.L: marker via orthology, IEA based on FGFR2 (Hsa)
- fgfr2.S: marker via orthology, IEA based on FGFR2 (Hsa)
- fgfr4.L: implicated via orthology, IEA based on FGFR4 (Hsa)
- fgfr4.S: implicated via orthology, IEA based on FGFR4 (Hsa)
- fhit.L: implicated via orthology, IEA based on FHIT (Hsa)
- fhit.S: implicated via orthology, IEA based on FHIT (Hsa)
- flt3.L: implicated via orthology, IEA based on FLT3 (Hsa)
- flt3.S: implicated via orthology, IEA based on FLT3 (Hsa)
- foxo1.L (forkhead box O1 L homeolog): marker via orthology, IEA based on FOXO1 (Hsa)
- foxo1.S: marker via orthology, IEA based on FOXO1 (Hsa)
- foxo3.L: marker via orthology, IEA based on FOXO3 (Hsa)
- foxo3.S: marker via orthology, IEA based on FOXO3 (Hsa)
- golm1.L: marker via orthology, IEA based on GOLM1 (Hsa)
- golm1.S: marker via orthology, IEA based on GOLM1 (Hsa)
- grb2.L (growth factor receptor bound protein 2 L homeolog): implicated via orthology, IEA based on GRB2 (Hsa)
- grb2.S: implicated via orthology, IEA based on GRB2 (Hsa)
- grp.L: marker via orthology, IEA based on GRP (Hsa)
- grp.S (gastrin releasing peptide S homeolog): marker via orthology, IEA based on GRP (Hsa)
- gstm1.S: implicated via orthology, IEA based on GSTM1 (Hsa)
- gstp1.L: implicated via orthology, IEA based on GSTP1 (Hsa)
- gstt1.L (glutathione S-transferase theta 1 L homeolog): implicated via orthology, IEA based on GSTT1 (Hsa)
- hif1a.L: implicated via orthology, IEA based on HIF1A (Hsa)
- hif1a.S: implicated via orthology, IEA based on HIF1A (Hsa)
- hnrnpk.L: marker via orthology, IEA based on HNRNPK (Hsa)
- hnrnpk.S: marker via orthology, IEA based on HNRNPK (Hsa)
- htra2.S: marker via orthology, IEA based on HTRA2 (Hsa)
- igf1r.L: marker via orthology, IEA based on IGF1R (Hsa)
- igf1r.S (insulin like growth factor 1 receptor S homeolog): marker via orthology, IEA based on IGF1R (Hsa)
- ikbkb.L: implicated via orthology, IEA based on IKBKB (Hsa)
- il16.L: implicated via orthology, IEA based on IL16 (Hsa)
- il16.S: implicated via orthology, IEA based on IL16 (Hsa)
- ilk.L: marker via orthology, IEA based on ILK (Hsa)
- ilk.S: marker via orthology, IEA based on ILK (Hsa)
- inha.L: marker via orthology, IEA based on INHA (Hsa)
- inha.S: marker via orthology, IEA based on INHA (Hsa)
- ins.L: marker via orthology, IEA based on INS (Hsa)
- ins.S: marker via orthology, IEA based on INS (Hsa)
- jak1.L: implicated via orthology, IEA based on JAK1 (Hsa)
- jak1.S: implicated via orthology, IEA based on JAK1 (Hsa)
- jup.L: implicated via orthology, IEA based on JUP (Hsa) | marker via orthology, IEA based on JUP (Hsa)
- jup.S: marker via orthology, IEA based on JUP (Hsa) | implicated via orthology, IEA based on JUP (Hsa)
- kdm3a.L: marker via orthology, IEA based on KDM3A (Hsa)
- kdm3a.S: marker via orthology, IEA based on KDM3A (Hsa)
- kdm4a.L: marker via orthology, IEA based on KDM4A (Hsa)
- kdm4a.S: marker via orthology, IEA based on KDM4A (Hsa)
- kdm4b.L: marker via orthology, IEA based on KDM4B (Hsa)
- kdm4c.L: marker via orthology, IEA based on KDM4C (Hsa)
- kdm4c.S: marker via orthology, IEA based on KDM4C (Hsa)
- kdm5a.L: marker via orthology, IEA based on KDM5A (Hsa)
- kdm5a.S: marker via orthology, IEA based on KDM5A (Hsa)
- kdm5b.L: marker via orthology, IEA based on KDM5B (Hsa)
- kdm5b.S: marker via orthology, IEA based on KDM5B (Hsa)
- kdm6a.L: marker via orthology, IEA based on KDM6A (Hsa)
- kdm6a.S: marker via orthology, IEA based on KDM6A (Hsa)
- kif5a.L: implicated via orthology, IEA based on KIF5A (Hsa)
- kif5a.S: implicated via orthology, IEA based on KIF5A (Hsa)
- klf6.L: implicated via orthology, IEA based on KLF6 (Hsa)
- klf6.S: implicated via orthology, IEA based on KLF6 (Hsa)
- kmt2a.L: marker via orthology, IEA based on KMT2A (Hsa)
- kmt2a.S: marker via orthology, IEA based on KMT2A (Hsa)
- kmt2b.L (lysine methyltransferase 2B L homeolog): marker via orthology, IEA based on KMT2B (Hsa)
- kmt2b.S: marker via orthology, IEA based on KMT2B (Hsa)
- kmt2c.L: marker via orthology, IEA based on KMT2C (Hsa)
- kmt2c.S: marker via orthology, IEA based on KMT2C (Hsa)
- kmt2d.L: marker via orthology, IEA based on KMT2D (Hsa)
- kmt2d.S: marker via orthology, IEA based on KMT2D (Hsa)
- kmt2e.L: marker via orthology, IEA based on KMT2E (Hsa)
- kmt2e.S: marker via orthology, IEA based on KMT2E (Hsa)
- lef1.L: marker via orthology, IEA based on LEF1 (Hsa)
- lef1.S: marker via orthology, IEA based on LEF1 (Hsa)
- lig4.L: implicated via orthology, IEA based on LIG4 (Hsa)
- mad1l1.L: implicated via orthology, IEA based on MAD1L1 (Hsa)
- map2k5.L: marker via orthology, IEA based on MAP2K5 (Hsa)
- map3k7.L: implicated via orthology, IEA based on MAP3K7 (Hsa)
- map3k7.S: implicated via orthology, IEA based on MAP3K7 (Hsa)
- mapk7.L: marker via orthology, IEA based on MAPK7 (Hsa)
- mmp13.S: marker via orthology, IEA based on MMP13 (Hsa)
- mmp15.L: marker via orthology, IEA based on MMP15 (Hsa)
- mmp15.S: marker via orthology, IEA based on MMP15 (Hsa)
- mmp2.S: marker via orthology, IEA based on MMP2 (Hsa)
- msh2.L: marker via orthology, IEA based on MSH2 (Hsa)
- msr1.L: implicated via orthology, IEA based on MSR1 (Hsa)
- msr1.S (macrophage scavenger receptor 1 S homeolog): implicated via orthology, IEA based on MSR1 (Hsa)
- mtor.L: implicated via orthology, IEA based on MTOR (Hsa)
- mx1.L (MX dynamin-like GTPase 1 L homeolog): implicated via orthology, IEA based on MX1 (Hsa)
- mxi1.L: implicated via orthology, IEA based on MXI1 (Hsa)
- mxi1.S: implicated via orthology, IEA based on MXI1 (Hsa)
- myc.L: implicated via orthology, IEA based on MYC (Hsa) | marker via orthology, IEA based on MYC (Hsa)
- myc.S: implicated via orthology, IEA based on MYC (Hsa) | marker via orthology, IEA based on MYC (Hsa)
- mycbp2.L: marker via orthology, IEA based on MYCBP2 (Hsa)
- mycbp2.S: marker via orthology, IEA based on MYCBP2 (Hsa)
- myo6.L: marker via orthology, IEA based on MYO6 (Hsa)
- myo6.S: marker via orthology, IEA based on MYO6 (Hsa)
- nbn.L: implicated via orthology, IEA based on NBN (Hsa)
- ncoa1.L: marker via orthology, IEA based on NCOA1 (Hsa)
- ncoa1.S: marker via orthology, IEA based on NCOA1 (Hsa)
- ncoa2.L: marker via orthology, IEA based on NCOA2 (Hsa)
- ncoa2.S: marker via orthology, IEA based on NCOA2 (Hsa)
- ncoa3.L: marker via orthology, IEA based on NCOA3 (Hsa)
- ncoa3.S (nuclear receptor coactivator 3 S homeolog): marker via orthology, IEA based on NCOA3 (Hsa)
- ncoa4.L: marker via orthology, IEA based on NCOA4 (Hsa)
- ncoa4.S: marker via orthology, IEA based on NCOA4 (Hsa)
- nelfcd.L: marker via orthology, IEA based on NELFCD (Hsa)
- nfkb1.L: implicated via orthology, IEA based on NFKB1 (Hsa)
- nfkb1.S: implicated via orthology, IEA based on NFKB1 (Hsa)
- nfkbia.L: marker via orthology, IEA based on NFKBIA (Hsa) | implicated via orthology, IEA based on NFKBIA (Hsa)
- nfkbia.S (NFKB inhibitor alpha S homeolog): implicated via orthology, IEA based on NFKBIA (Hsa) | marker via orthology, IEA based on NFKBIA (Hsa)
- nkain2.L: marker via orthology, IEA based on NKAIN2 (Hsa)
- nos3.L: implicated via orthology, IEA based on NOS3 (Hsa)
- nras.L: marker via orthology, IEA based on NRAS (Hsa)
- ogg1.L: implicated via orthology, IEA based on OGG1 (Hsa)
- pdpk1.L: implicated via orthology, IEA based on PDPK1 (Hsa)
- pdpk1.S: implicated via orthology, IEA based on PDPK1 (Hsa)
- pebp1.2.L (phosphatidylethanolamine binding protein 1, gene 2 L homeolog): implicated via orthology, IEA based on PEBP1 (Hsa)
- pebp1.2.S: implicated via orthology, IEA based on PEBP1 (Hsa)
- phf8.L: marker via orthology, IEA based on PHF8 (Hsa)
- phf8.S: marker via orthology, IEA based on PHF8 (Hsa)
- phlpp1.L: marker via orthology, IEA based on PHLPP1 (Hsa)
- phlpp1.S: marker via orthology, IEA based on PHLPP1 (Hsa)
- pik3cb.L: implicated via orthology, IEA based on PIK3CB (Hsa) | marker via orthology, IEA based on PIK3CB (Hsa)
- pik3cb.S: implicated via orthology, IEA based on PIK3CB (Hsa) | marker via orthology, IEA based on PIK3CB (Hsa)
- pik3r1.L: marker via orthology, IEA based on PIK3R1 (Hsa)
- pik3r1.S: marker via orthology, IEA based on PIK3R1 (Hsa)
- pik3r2.L: marker via orthology, IEA based on PIK3R2 (Hsa)
- pik3r2.S: marker via orthology, IEA based on PIK3R2 (Hsa)
- pmepa1.L: marker via orthology, IEA based on PMEPA1 (Hsa)
- pmepa1.S: marker via orthology, IEA based on PMEPA1 (Hsa)
- pms2.L (PMS1 homolog 2, mismatch repair system component L homeolog): marker via orthology, IEA based on PMS2 (Hsa)
- pnliprp1.L (pancreatic lipase-related protein 1 L homeolog): marker via orthology, IEA based on PNLIPRP1 (Hsa)
- pnliprp1.S: marker via orthology, IEA based on PNLIPRP1 (Hsa)
- ppp2ca.S: marker via orthology, IEA based on PPP2CA (Hsa)
- prex1.L: marker via orthology, IEA based on PREX1 (Hsa)
- prex1.S: marker via orthology, IEA based on PREX1 (Hsa)
- pten.L: implicated via orthology, IEA based on PTEN (Hsa)
- pten.S: implicated via orthology, IEA based on PTEN (Hsa)
- ptgs2.L (prostaglandin-endoperoxide synthase 2 L homeolog): implicated via orthology, IEA based on PTGS2 (Hsa)
- ptgs2.S: implicated via orthology, IEA based on PTGS2 (Hsa)
- ptk2.L: marker via orthology, IEA based on PTK2 (Hsa)
- ptk2.S: marker via orthology, IEA based on PTK2 (Hsa)
- ptk2b.L: marker via orthology, IEA based on PTK2B (Hsa)
- ptk2b.S: marker via orthology, IEA based on PTK2B (Hsa)
- raf1.L: marker via orthology, IEA based on RAF1 (Hsa)
- raf1.S: marker via orthology, IEA based on RAF1 (Hsa)
- rassf1.L: implicated via orthology, IEA based on RASSF1 (Hsa)
- rassf1.S: implicated via orthology, IEA based on RASSF1 (Hsa)
- rb1.S: implicated via orthology, IEA based on RB1 (Hsa)
- rtel1.L (regulator of telomere elongation helicase 1 L homeolog): implicated via orthology, IEA based on RTEL1 (Hsa)
- setd5.L: marker via orthology, IEA based on SETD5 (Hsa)
- setd5.S: marker via orthology, IEA based on SETD5 (Hsa)
- setdb1.L: marker via orthology, IEA based on SETDB1 (Hsa)
- setdb1.S: marker via orthology, IEA based on SETDB1 (Hsa)
- sirt1.L: marker via orthology, IEA based on SIRT1 (Hsa)
- sirt1.S: marker via orthology, IEA based on SIRT1 (Hsa)
- skp2.L (S-phase kinase-associated protein 2, E3 ubiquitin protein ligase L homeolog): marker via orthology, IEA based on SKP2 (Hsa)
- slco1b3.L: marker via orthology, IEA based on SLCO1B3 (Hsa)
- slco1b3.S: marker via orthology, IEA based on SLCO1B3 (Hsa)
- smad3.L: marker via orthology, IEA based on SMAD3 (Hsa)
- smad3.S: marker via orthology, IEA based on SMAD3 (Hsa)
- smad9.L: marker via orthology, IEA based on SMAD9 (Hsa)
- smad9.S: marker via orthology, IEA based on SMAD9 (Hsa)
- smarca2.L: marker via orthology, IEA based on SMARCA2 (Hsa)
- smarca2.S: marker via orthology, IEA based on SMARCA2 (Hsa)
- smarca4.L: marker via orthology, IEA based on SMARCA4 (Hsa) | implicated via orthology, IEA based on SMARCA4 (Hsa)
- smarca4.S: marker via orthology, IEA based on SMARCA4 (Hsa) | implicated via orthology, IEA based on SMARCA4 (Hsa)
- snrpe.L: marker via orthology, IEA based on SNRPE (Hsa)
- snrpe.S: marker via orthology, IEA based on SNRPE (Hsa)
- sos1.L: marker via orthology, IEA based on SOS1 (Hsa)
- sos1.S: marker via orthology, IEA based on SOS1 (Hsa)
- src.L: implicated via orthology, IEA based on SRC (Hsa)
- src.S: implicated via orthology, IEA based on SRC (Hsa)
- srd5a1.S: implicated via orthology, IEA based on SRD5A1 (Hsa) | marker via orthology, IEA based on SRD5A1 (Hsa)
- srd5a2.L: implicated via orthology, IEA based on SRD5A2 (Hsa) | marker via orthology, IEA based on SRD5A2 (Hsa)
- srd5a2.S: implicated via orthology, IEA based on SRD5A2 (Hsa) | marker via orthology, IEA based on SRD5A2 (Hsa)
- srebf2.L: implicated via orthology, IEA based on SREBF2 (Hsa) | marker via orthology, IEA based on SREBF2 (Hsa)
- srebf2.S: marker via orthology, IEA based on SREBF2 (Hsa) | implicated via orthology, IEA based on SREBF2 (Hsa)
- stat3.L: implicated via orthology, IEA based on STAT3 (Hsa)
- stat6.L: marker via orthology, IEA based on STAT6 (Hsa)
- stat6.S: marker via orthology, IEA based on STAT6 (Hsa)
- sult1a1.S: implicated via orthology, IEA based on SULT1A1 (Hsa)
- sult2a1.L: implicated via orthology, IEA based on SULT2A1 (Hsa)
- sult2a1.S: implicated via orthology, IEA based on SULT2A1 (Hsa)
- tcf3.L: marker via orthology, IEA based on TCF3 (Hsa)
- tcf3.S: marker via orthology, IEA based on TCF3 (Hsa)
- tcf7.S: marker via orthology, IEA based on TCF7 (Hsa)
- tcf7l2.L: implicated via orthology, IEA based on TCF7L2 (Hsa)
- tcf7l2.S: implicated via orthology, IEA based on TCF7L2 (Hsa)
- tert.L: marker via orthology, IEA based on TERT (Hsa)
- tff3.2.L: marker via orthology, IEA based on TFF3 (Hsa)
- tff3.2.S: marker via orthology, IEA based on TFF3 (Hsa)
- tff3.8.L: marker via orthology, IEA based on TFF3 (Hsa)
- tff3.8.S (trefoil factor 3 gene 8 S homeolog): marker via orthology, IEA based on TFF3 (Hsa)
- tff3.L (trefoil factor 3, gene 1 L homeolog): marker via orthology, IEA based on TFF3 (Hsa)
- tff3.S (trefoil factor 3, gene 1 S homeolog): marker via orthology, IEA based on TFF3 (Hsa)
- tgfb1.L: marker via orthology, IEA based on TGFB1 (Hsa)
- tgfb1.S: marker via orthology, IEA based on TGFB1 (Hsa)
- thrb.L: implicated via orthology, IEA based on THRB (Hsa)
- thrb.S: implicated via orthology, IEA based on THRB (Hsa)
- timp2.L (TIMP metallopeptidase inhibitor 2 L homeolog): marker via orthology, IEA based on TIMP2 (Hsa)
- timp2.S: marker via orthology, IEA based on TIMP2 (Hsa)
- timp3.L: marker via orthology, IEA based on TIMP3 (Hsa)
- timp3.S: marker via orthology, IEA based on TIMP3 (Hsa)
- tle5.L: marker via orthology, IEA based on TLE5 (Hsa)
- tle5.S: marker via orthology, IEA based on TLE5 (Hsa)
- tlr2.L: implicated via orthology, IEA based on TLR2 (Hsa)
- tlr2.S (toll like receptor 2 S homeolog): implicated via orthology, IEA based on TLR2 (Hsa)
- tmeff2.L: implicated via orthology, IEA based on TMEFF2 (Hsa) | marker via orthology, IEA based on TMEFF2 (Hsa)
- tmeff2.S: implicated via orthology, IEA based on TMEFF2 (Hsa) | marker via orthology, IEA based on TMEFF2 (Hsa)
- tnf.L: implicated via orthology, IEA based on TNF (Hsa)
- tnf.S: implicated via orthology, IEA based on TNF (Hsa)
- top2a.L: marker via orthology, IEA based on TOP2A (Hsa)
- tp53.L: implicated via orthology, IEA based on TP53 (Hsa)
- tp53.S: implicated via orthology, IEA based on TP53 (Hsa)
- tp73.L: marker via orthology, IEA based on TP73 (Hsa)
- tp73.S: marker via orthology, IEA based on TP73 (Hsa)
- tsg101.L: implicated via orthology, IEA based on TSG101 (Hsa)
- tsg101.S: implicated via orthology, IEA based on TSG101 (Hsa)
- vdac1.L: implicated via orthology, IEA based on VDAC1 (Hsa)
- vdac1.S (voltage-dependent anion channel 1 S homeolog): implicated via orthology, IEA based on VDAC1 (Hsa)
- vdr.L: implicated via orthology, IEA based on VDR (Hsa)
- vdr.S: implicated via orthology, IEA based on VDR (Hsa)
- vegfa.L: implicated via orthology, IEA based on VEGFA (Hsa)
- vegfa.S: implicated via orthology, IEA based on VEGFA (Hsa)
- wfdc1.L: marker via orthology, IEA based on WFDC1 (Hsa)
- wfdc1.S (WAP four-disulfide core domain 1 S homeolog): marker via orthology, IEA based on WFDC1 (Hsa)
- wif1.L: marker via orthology, IEA based on WIF1 (Hsa)
- wif1.S: marker via orthology, IEA based on WIF1 (Hsa)
- wnt2.L: marker via orthology, IEA based on WNT2 (Hsa)
- wnt2.S: marker via orthology, IEA based on WNT2 (Hsa)
- xiap.L: marker via orthology, IEA based on XIAP (Hsa) | implicated via orthology, IEA based on XIAP (Hsa)
- xiap.S: implicated via orthology, IEA based on XIAP (Hsa) | marker via orthology, IEA based on XIAP (Hsa)
- xrcc1.L: implicated via orthology, IEA based on XRCC1 (Hsa)
- xrcc1.S: implicated via orthology, IEA based on XRCC1 (Hsa)
- zfhx3.L: implicated via orthology, IEA based on ZFHX3 (Hsa)
- zfhx3.S: implicated via orthology, IEA based on ZFHX3 (Hsa)

Further genes annotated to more specific terms (111):
fzd4.L, hdac2.L, cd9.S, aurka.S, pdgfd.L, bin1.S, jun.S, hdac1.L, apex1.L, btg2.S, bmp4.L, jun.L, crkl.L, flt1.L, braf.S, nuf2.L, hdac1.S, creb3l4.S, adipoq.S, carm1.S, areg.S, fgf6.L, angpt1.S, fgf8.L, angpt1.L,
fgf6.S, smad10.L, atm.L, tp63.S, plk1.L, pdgfra.L, amacr.L, atf4.S, bin1.L, plk1.S, spint1.L, adipor1.S, smad4.L, ccne2.L, prss8.S, areg.L, fgf2.L, bmp4.S, phb1.S, aurkb.S, st14.S, flt1.S, pdgfra.S, kdr.S, apex1.S,
ghrh.L, braf.L, rela.L, sars1.L, map2k4.S, phb1.L, prkca.L, tp63.L, st14.L, insr.L, smad4.S, creb3l4.L, fzd4.S, bcl2l14.S, slc30a4.L, fgf8.S, aurkb.L, prkca.S, pdgfa.S, met.L, bcl2l14.L, hdac3.S, map2k7.L, rela.S, aurka.L,
mgp.S, pdgfa.L, mgp.L, nuf2.S, ccne2.S, pam.L, hmbs.L, pdgfd.S, spint1.S, mapk1.L, carm1.L, adipor1.L, kdr.L, smad10.S, cga.L, fgf2.S, slc30a4.S, mapk1.S, stat1.S, map2k4.L, cga.S, tmbim6.S, crkl.S, insr.S, atf4.L,
met.S, map2k6.L, adipoq.L, cyp19a1.L, hdac2.S, prss8.L, pam.S, stat1.L, tmbim6.L, map2k7.S, sars1.S
